TG(20:3n6/18:4(6Z,9Z,12Z,15Z)/18:3(9Z,12Z,15Z))
Homo sapiens, Harmonizome dataset HMDB Metabolites of Enzymes

Link: http://www.hmdb.ca/metabolites/HMDB53946
Set type: metabolite
Association: protein-metabolite associations by manual literature curation
Measurement: association by literature curation

Genes (34):
APOA1 APOA4 APOA5 APOB APOC3 APOE CD36 CEL CES1 CETP CPT1A CPT1B CPT2 DGAT1 DGAT2 LIPA LIPC LIPE LIPF LIPG LPL MGLL MOGAT1 MOGAT2 MOGAT3
MTTP P4HB PLB1 PNLIP PNLIPRP1 PNLIPRP2 PNPLA3 PNPLA4 SLC27A1
